# Clear cell sarcoma of kidney ORPHA:457246

Organism: Homo sapiens
Source: Enrichr library Orphanet Augmented 2021
Set type: genes associated with a disease
Resource: http://www.orphadata.org/

Genes (106):
ACACA, ACLY, AMH, ANKRD13B, BAZ1B, BCL9, BCOR, BEND3, BUB1B, CAD, CAPRIN1, CBX2, CDC25A, CDH24, CELSR3, CHAF1A, CHD4, CKAP5, DNAAF5, DNMT3B, DROSHA, EEF2, EIF4G1, FASN, FOXK2,
FOXM1, GCN1, GOLGA2P7, GTF3C1, GTF3C4, HASPIN, HCFC1, HNRNPA1, HNRNPL, HNRNPU, HNRNPUL1, HUWE1, ILF3, INCENP, IPO9, IRX2, JADE3, KDM1A, KHSRP, KIF4A, KIFC1, KPNB1, LARP1, LMNB2, MCM2,
MCM4, MDC1, MEX3A, MTA1, MTOR, NCAPD2, NCAPD3, NOLC1, NONO, NSD2, NT5DC2, NUCLEOLIN, NUP188, NUP205, NUTM2B, NUTM2E, PARP1, PDCD11, PELP1, PFAS, PLK1, POLA1, POLE, POLR1A, PRKDC,
PRPF8, PRRC2A, PRRC2B, RAC3, RAD54L, RCC2, RCOR2, RECQL4, SF3B3, SMARCA4, SMARCC1, SMARCD1, SMC1A, SNRNP200, SPINDOC, SSRP1, SUPT16H, TCOF1, TEDC2, TERT, TICRR, TIMELESS, TMEM201, TNPO2, TRIM28,
TRRAP, UBAP2L, XPO5, YWHAE, ZBTB12, ZMYM3
